Organism: Homo sapiens
Source: GeneSigDB
Tissue: Leukemia
Study organism: Human
Platform: affy_U133A
Source paper: PMID 15902281, TableS1d1

Genes (628):
PCLO CYP51A1 POLM POLR2J2 MKLN1 PHTF2 NFE2L3 HUS1 CYP3A7 BBS9 ZNF783 KLHL7 HOXA1 ASB4 KLHDC10 TMEM106B FIGNL1 BCL7B CALCR TRBV5-2 PRKAG2 COBL RP11-1220K2.2 YWHAG PUS7
TAF6 TAS2R4 CLDN12 ING3 POP7 MRM2 CNTNAP2 SEMA3D NAMPT SSBP1 MRPS24 ZDHHC4 UPK3B RAC1 FSCN1 CREB5 ZNF212 CDK13 CPA1 MKRN1 SLC25A13 GNG11 PRSS2 PGAM2 PSMC2
CUX1 SEMA3A STAG3L4 TFEC TMEM243 U66059.57 MEST MIR106B RP4-726N20.2 PAXIP1 CPA5 DLX6 AC093734.1 SLC12A9 ZNF862 BRI3 TYW1 TPK1 ELN HTR5A NCAPG2 TAX1BP1 PRKAR1B SEM1 LUC7L2
EPHA1 FBXL18 GTF2IRD1 ATP5MF LRRC17 AC068533.7 DYNC1I1 NCF1 CUL1 ZNF273 NEUROD6 GNB2 DPY19L1 AIMP2 CHRM2 DPP6 AOC1 SERPINE1 HOXA9 ZKSCAN5 DGKI HIP1 HECW1 KCNH2 AGFG2
NACAD ACTR3B AEBP1 ZNF398 UPP1 RNF216 PEX1 AP1S1 RN7SK PHF14 MYL7 KEL RFC2 MRPL32 BRAF RHEB TRIM4 NRCAM CLDN4 AHR IRF5 SMO BZW2 RP4-630C24.3 ABHD11
NDUFB2 CRHR2 TBL2 LANCL2 SCRN1 TRPV5 TWIST1 SKAP2 HILPDA ATXN7L1 MCM7 PMPCB PVRIG RAPGEF5 SLC26A3 YKT6 DLX5 GLCCI1 AC000120.8 CCDC177 KBTBD2 DOCK4 DNAAF5 ZAN GIMAP6
PTCD1 DNAJB9 REPIN1 LEP EIF4H GALNT11 TMEM176B CYTH3 MLXIPL VGF SDK1 IGFBP3 POR SRPK2 TRIM56 MUC12 CLEC5A LMTK2 UPK3BL1 5S_RRNA AC005522.1 PARP12 TRGV5P MRPS17 AC069281.1
DENND2A STEAP4 PON3 PMS2P9 VPS41 SSC4D ST7 GHRHR TP53TG1 NIPSNAP2 SUN1 CDK6 H2AZ2 GRM8 AP5Z1 INTS1 ZNHIT1 NUDT1 MDH2 CPA2 FLNC MEOX2 PILRA TRPV6 SEC61G
IFT22 ADCYAP1R1 TAS2R3 STX1A COX19 OSBPL3 RUNDC3B GARS1 WIPI2 BLVRA SAMD9 FSCN3 CCT6A PEG10 SLC26A4 RELN DBF4 COL1A2 ALKBH4 ZNF117 CAV1 UBE3C MYO1G OR2F1 SH2B2
KCTD7 TNRC18 MUC17 GNAI1 CAPZA2 POLR2J DGKB GCC1 BCAP29 ITGB8 KMT2E AKAP9 CFTR CREB3L2 ATP6V0A4 ZCWPW1 PODXL KDM7A SRRT SLC30A3 MGAM CYP2W1 ZNF138 CPED1 SMURF1
NUP42 ANKMY2 AL928654.7 INMT GIMAP4 NPC1L1 FAM131B PDE1C MTERF1 ATP6V0E2 FASTK AGR2 NAA38 PTPN12 ANKRD7 VPS50 ZNF394 OGDH PTPRN2 SDHAF3 C7orf25 EPS15P1 SLC4A2 CYREN PIP
TAC1 IGFBP1 CPSF4 AOAH TRAPPC14 PIK3CG NME8 CALU AC004893.11 GPR85 VIPR2 DNAH11 ZNF12 ARF6 CAMK2B HYAL4 AMPH RP1-99E18.2 RABGEF1 OCM2 NUDCD3 NAMPTP1 STYXL1 SND1 LRRN3
CNOT4 RP11-89N17.1 BPGM SNX10 KDELR2 PDGFA IGF2BP3 GSAP DUS4L ACTL6B CPA4 GRM3 TRIL CCL24 TMEM248 PALS2 ADCK2 CD36 SEMA3C AVL9 CADPS2 EGFR SLC13A4 KMT2C SOSTDC1
AC004878.3 SPAM1 SUGCT MEPCE SBDS LFNG RP1-170O19.21 CYP3A5 U66061.38 PURB EIF2AK1 NT5C3A INTS15 SCIN STK17A CASD1 THSD7A NUP205 PON1 TCAF1 STAG3 PDIA4 STK31 TRIP6 PPP1R3A
FGL2 PAX4 WNT2 FZD9 LSM5 IMPDH1 EPHB6 MICALL2 MATCAP2 ZKSCAN1 MOSPD3 ARPC1B ASIC3 RCC1L RASA4 TRA2A AUTS2 PHKG1 CAV2 HOXA5 EVX1 CPVL PDAP1 TMEM140 TRBV10-2
CFAP69 TFPI2 PLOD3 RARRES2 FBXO24 STEAP1 MDFIC IQCE SRI AASS AC099759.1 DNAJB6 RP11-284E20.1 ZMIZ2 PPP1R9A STEAP2 HBP1 MAGI2 CBLL1 PKD1L1-AS1 POLR2J3 IL6 CHST12 INHBA HIBADH
HNRNPA2B1 TMEM209 DLD POT1 PRKRIP1 Y_RNA MAD1L1 RAMP3 CCZ1B PPP1R17 DDX56 POM121 KIAA0087 RBM48 PSMA2 NDUFA5 UBE2D4 CDK5 RALA INSIG1 HSPB1 HOXA6 EIF3B ZNF107 CLCN1
C1GALT1 CROT NXPH1 RBM28 NSUN5 GPER1 ICA1 METTL2A MTPN TES EN2 CLDN3 NPVF KCND2 MET HOXA11 OPN1SW PPIA CEP41 WNT16 HOXA2 CYP3A4 PTPRZ1 TRGV3 TAS2R16
GNA12 EPO MIR671 SHH URGCP CDK14 LAT2 GUSB TPST1 GSTK1 POMZP3 GIMAP5 GATAD1 HOXA13 HOXA10 PSPH TFR2 RINT1 ABCF2 NOD1 PILRB BET1 TSPAN12 DYNC2I1 ACHE
SEMA3E IKZF1 DNAJC2 ARPC1A CYCS GPR22 GABPB1 CALN1 LRRC61 ZNF282 PRKAR2B STARD3NL SEPTIN7 CLDN15 WASL POLR1F IMMP2L FAM3C AC114737.4 FASTKD4 GLI3 SYPL1 BAZ1B AC006978.6 LIMK1
KIAA1549 AKR1D1 SP4 NPTX2 ATP6V1F CARD11 FIS1 TNPO3 IFT56 PMS2CL BUD31 ZNF3 ETV1 POU6F2 GALNT17 PMS2P3 GPNMB MUC3A ABCB1 CBX3 PAPOLB ELMO1 TNS3 STAG3L1 NSUN5P1
RPA3 NRF1 CRCP TOMM7 SUMF2 VOPP1 FKBP9P1 ORAI2 ASNS SNX13 ZNF277 AGK CHN2 TAS2R5 NOS3 SLC13A1 AC093668.1 TRGC2 EZH2 LAMB1 CHCHD2 ANLN GNGT1 SGCE HDAC9
PDK4 AQP1 TRBC2 SMARCD3 UBE2H HIPK2 COG5 XRCC2 MAP2K2 MYL10 DMTF1 TRIM24 AZGP1 GPR37 HOXA4 S100A11P1 SNX8 GCK HOXA7 TMEM168 DDC ABCB8 COA1 TSC22D4 ABCB4
AP4M1 AKR1B1 TBXAS1 NPY GSDME ACTB MPLKIP PON2 COPS6 ZNF767P POLD2 SFRP4 FKBP6 ORC5 LAMB4 PRSS1 ZC3HAV1 COXFA4 CLIP2 PRPS1L1 COPG2 ARHGEF5 GTF2I PTN TMEM176A
EPHB4 PMS2P2 ADCY1 CACNA2D1 PCOLCE CALD1 HOXA3 MIOS TSPAN13 ADAM22 CHCHD3 MRPS33 CCL26 AHCYL2 CYP3A43 CASP2 MTSS2 AKR1B10 FZD1 TRRAP WDR91 IFRD1 HGF ZPBP GRB10
FKBP14 AC114737.5 ZYX

Signature: Leukemia_Schoch05_1441genes
Table S1d Genomic gains and losses influence expression levels of genes located within the affected regions: a study on acute myeloid leukemias with monosomy 7
